Organism: Mus musculus
Source: miEAA, miRTarBase mature

microRNAs (1):
mmu-miR-124-3p

microRNA set: Dhrs1
